Compounds and their targets, DrugCentral
Organism: Acinetobacter baumannii (strain ATCC 19606 / DSM 30007 / CIP 70.34 / JCM 6841 / NBRC 109757 / NCIMB 12457 / NCTC 12156 / 81)

cefiderocol: Peptidoglycan D,D-transpeptidase FtsI (ftsI; inhibitor; mechanism of action; pIC50 6.17; enzyme)
